# stereocilium base

Organism: Homo sapiens
Source: Gene Ontology annotations
Aspect: cellular component
Evidence codes: IBA biological aspect of ancestor; IEA electronic annotation; ISS sequence or structural similarity

The tapered base of the stereocilium adjacent to where it joins the hair cell body. This region contains a rootlet comprised of bundled actin filaments which spans the joint and stabilizes the stereocilium.

Genes annotated directly (7):
- GRXCR2 (glutaredoxin and cysteine rich domain containing 2): is active in, IBA | located in, IEA
- MYO7A (myosin VIIA): located in, ISS; IEA
- PJVK (pejvakin): located in, IEA
- PTPRQ (protein tyrosine phosphatase receptor type Q): located in, ISS
- RDX (radixin): located in, ISS; IEA
- TPRN (taperin): is active in, IBA | located in, ISS; IEA
- TRIOBP (TRIO and F-actin binding protein): located in, IEA

Identifier: GO:0120044
Synonyms: stereocilium taper
Parent terms: is a cellular anatomical structure; part of stereocilium
